pyrimidine nucleotide metabolic process
Sus scrofa, Gene Ontology annotations

The chemical reactions and pathways involving a pyrimidine nucleotide, a compound consisting of nucleoside (a pyrimidine base linked to a deoxyribose or ribose sugar) esterified with a phosphate group at either the 3' or 5'-hydroxyl group of the sugar.

Identifier: GO:0006220
Synonyms: pyrimidine nucleotide metabolism
Parent terms: is a nucleotide metabolic process; is a pyrimidine-containing compound metabolic process
Child terms with annotated genes: pyrimidine nucleotide biosynthetic process (31); pyrimidine nucleotide catabolic process (11); pyrimidine ribonucleotide metabolic process (30); pyrimidine deoxyribonucleotide metabolic process (16)
Aspect: biological process
Evidence codes: IEA electronic annotation

Genes annotated directly (2):
- DCTD (dCMP deaminase): involved in, IEA
- ENPP3 (ectonucleotide pyrophosphatase/phosphodiesterase 3): involved in, IEA

Further genes annotated to more specific terms (39):
- NT5M (5',3'-nucleotidase, mitochondrial)
- ENTPD7 (ectonucleoside triphosphate diphosphohydrolase 7)
- UPP1 (uridine phosphorylase 1)
- NME9 (NME/NM23 family member 9)
- TK1 (thymidine kinase 1)
- DPYS (dihydropyrimidinase)
- DTYMK (deoxythymidylate kinase)
- UPP2 (uridine phosphorylase 2)
- NT5C (5', 3'-nucleotidase, cytosolic)
- CDADC1 (cytidine and dCMP deaminase domain containing 1)
- NME2 (NME/NM23 nucleoside diphosphate kinase 2)
- NME3 (NME/NM23 nucleoside diphosphate kinase 3)
- TYMS (thymidylate synthetase)
- SLC4A7 (solute carrier family 4 member 7)
- UCKL1 (uridine-cytidine kinase 1 like 1)
- CAD (carbamoyl-phosphate synthetase 2, aspartate transcarbamylase, and dihydroorotase)
- NME6 (NME/NM23 nucleoside diphosphate kinase 6)
- CTPS1 (CTP synthase 1)
- AK3 (adenylate kinase 3)
- DUT (deoxyuridine triphosphatase)
- NME7 (NME/NM23 family member 7)
- CMPK1 (cytidine/uridine monophosphate kinase 1)
- DCTPP1 (dCTP pyrophosphatase 1)
- DHODH (dihydroorotate dehydrogenase (quinone))
- UCK2 (uridine-cytidine kinase 2)
- NME5 (NME/NM23 family member 5)
- UCK1 (uridine-cytidine kinase 1)
- A0A5G2QF48
- CDA (cytidine deaminase)
- NME4 (NME/NM23 nucleoside diphosphate kinase 4)
- ENTPD6 (ectonucleoside triphosphate diphosphohydrolase 6)
- UMPS (uridine monophosphate synthetase)
- ENTPD4 (ectonucleoside triphosphate diphosphohydrolase 4)
- DPYD (dihydropyrimidine dehydrogenase)
- A0A287AZQ6
- NME1 (NME/NM23 nucleoside diphosphate kinase 1)
- CTPS2 (CTP synthase 2)
- CMPK2 (cytidine/uridine monophosphate kinase 2)
- RRM1 (ribonucleotide reductase catalytic subunit M1)
